Set: GOBP_GLUCURONATE_METABOLIC_PROCESS
Species: Homo sapiens
Database: MSigDB 2026.2.Hs, GO biological process
Description: glucuronate metabolic process
Exact source: GO:0019585

Members (10):
XYLB UGT1A4 ABHD10 UGT1A1 UGT1A10 DCXR SORD AKR1A1 CRYL1 UGT1A6
